negative regulation of skeletal muscle acetylcholine-gated channel clustering
Gallus gallus, Gene Ontology annotations

Any process that stops, prevents or reduces the frequency, rate or extent of skeletal muscle acetylcholine-gated channel clustering.

Identifier: GO:1904394
Synonyms: down regulation of skeletal muscle acetylcholine-gated channel clustering; down regulation of skeletal muscle AChR clustering; down regulation of skeletal muscle nicotinic acetylcholine receptor clustering; down-regulation of skeletal muscle acetylcholine-gated channel clustering; down-regulation of skeletal muscle AChR clustering; down-regulation of skeletal muscle nicotinic acetylcholine receptor clustering
Parent terms: is a negative regulation of receptor clustering; is a regulation of skeletal muscle acetylcholine-gated channel clustering
Regulates: negatively regulates skeletal muscle acetylcholine-gated channel clustering
Aspect: biological process
Evidence codes: IEA electronic annotation

Genes annotated directly (1):
- FZD9 (frizzled class receptor 9): involved in, IEA
